# TG(24:1(15Z)/18:4(6Z,9Z,12Z,15Z)/20:4(5Z,8Z,11Z,14Z))

Organism: Homo sapiens
Source: Harmonizome dataset HMDB Metabolites of Enzymes
Set type: metabolite
Association: protein-metabolite associations by manual literature curation
Measurement: association by literature curation

Genes (34):
- APOA1 (apolipoprotein A1)
- APOA4 (apolipoprotein A4)
- APOA5 (apolipoprotein A5)
- APOB (apolipoprotein B)
- APOC3 (apolipoprotein C3)
- APOE (apolipoprotein E)
- CD36 (CD36 molecule (CD36 blood group))
- CEL (carboxyl ester lipase)
- CES1 (carboxylesterase 1)
- CETP (cholesteryl ester transfer protein)
- CPT1A (carnitine palmitoyltransferase 1A)
- CPT1B (carnitine palmitoyltransferase 1B)
- CPT2 (carnitine palmitoyltransferase 2)
- DGAT1 (diacylglycerol O-acyltransferase 1)
- DGAT2 (diacylglycerol O-acyltransferase 2)
- LIPA (lipase A, lysosomal acid type)
- LIPC (lipase C, hepatic type)
- LIPE (lipase E, hormone sensitive type)
- LIPF (lipase F, gastric type)
- LIPG (lipase G, endothelial type)
- LPL (lipoprotein lipase)
- MGLL (monoglyceride lipase)
- MOGAT1 (monoacylglycerol O-acyltransferase 1)
- MOGAT2 (monoacylglycerol O-acyltransferase 2)
- MOGAT3 (monoacylglycerol O-acyltransferase 3)
- MTTP (microsomal triglyceride transfer protein)
- P4HB (prolyl 4-hydroxylase subunit beta)
- PLB1 (phospholipase B1)
- PNLIP (pancreatic lipase)
- PNLIPRP1 (pancreatic lipase related protein 1)
- PNLIPRP2 (pancreatic lipase related protein 2 (gene/pseudogene))
- PNPLA3 (patatin like domain 3, 1-acylglycerol-3-phosphate O-acyltransferase)
- PNPLA4 (patatin like domain 4, phospholipase and triacylglycerol lipase)
- SLC27A1 (solute carrier family 27 member 1)

Link: http://www.hmdb.ca/metabolites/HMDB52306
